cytoplasmic ribonucleoprotein granule (GO:0036464)
Homo sapiens, miEAA, GO Annotations indirect mature

microRNAs (1433):
hsa-let-7a-2-3p, hsa-let-7a-3p, hsa-let-7a-5p, hsa-let-7b-3p, hsa-let-7b-5p, hsa-let-7c-3p, hsa-let-7c-5p, hsa-let-7d-5p, hsa-let-7e-5p, hsa-let-7f-1-3p, hsa-let-7f-2-3p, hsa-let-7f-5p, hsa-let-7g-3p, hsa-let-7g-5p, hsa-let-7i-3p, hsa-let-7i-5p, hsa-miR-1-3p, hsa-miR-100-3p, hsa-miR-100-5p, hsa-miR-101-3p, hsa-miR-101-5p, hsa-miR-103a-3p, hsa-miR-105-5p, hsa-miR-106a-3p, hsa-miR-106a-5p,
hsa-miR-106b-5p, hsa-miR-107, hsa-miR-10a-3p, hsa-miR-10a-5p, hsa-miR-10b-3p, hsa-miR-10b-5p, hsa-miR-1178-3p, hsa-miR-1178-5p, hsa-miR-1180-3p, hsa-miR-1183, hsa-miR-1184, hsa-miR-1185-1-3p, hsa-miR-1185-2-3p, hsa-miR-1193, hsa-miR-1197, hsa-miR-1200, hsa-miR-1202, hsa-miR-1205, hsa-miR-1207-3p, hsa-miR-1207-5p, hsa-miR-1208, hsa-miR-122-5p, hsa-miR-1224-3p, hsa-miR-1226-3p, hsa-miR-1226-5p,
hsa-miR-1227-3p, hsa-miR-1227-5p, hsa-miR-1228-3p, hsa-miR-1229-3p, hsa-miR-122b-3p, hsa-miR-122b-5p, hsa-miR-1231, hsa-miR-1233-5p, hsa-miR-1234-3p, hsa-miR-1236-5p, hsa-miR-1237-3p, hsa-miR-1237-5p, hsa-miR-124-3p, hsa-miR-124-5p, hsa-miR-1245a, hsa-miR-1245b-3p, hsa-miR-1247-3p, hsa-miR-1248, hsa-miR-1249-5p, hsa-miR-1251-5p, hsa-miR-1252-3p, hsa-miR-1253, hsa-miR-1255a, hsa-miR-1255b-5p, hsa-miR-1256,
hsa-miR-1258, hsa-miR-125a-3p, hsa-miR-125a-5p, hsa-miR-125b-5p, hsa-miR-126-5p, hsa-miR-1260a, hsa-miR-1260b, hsa-miR-1262, hsa-miR-1264, hsa-miR-127-5p, hsa-miR-1270, hsa-miR-1271-3p, hsa-miR-1275, hsa-miR-1276, hsa-miR-1277-5p, hsa-miR-1279, hsa-miR-128-3p, hsa-miR-1281, hsa-miR-1286, hsa-miR-129-5p, hsa-miR-1290, hsa-miR-1291, hsa-miR-1292-5p, hsa-miR-1295a, hsa-miR-1295b-5p,
hsa-miR-1296-3p, hsa-miR-1296-5p, hsa-miR-1297, hsa-miR-1298-3p, hsa-miR-1298-5p, hsa-miR-1302, hsa-miR-1303, hsa-miR-1304-3p, hsa-miR-1304-5p, hsa-miR-1305, hsa-miR-1306-5p, hsa-miR-1307-3p, hsa-miR-130a-3p, hsa-miR-130a-5p, hsa-miR-130b-3p, hsa-miR-130b-5p, hsa-miR-132-3p, hsa-miR-1321, hsa-miR-1323, hsa-miR-1324, hsa-miR-133a-3p, hsa-miR-133b, hsa-miR-134-3p, hsa-miR-134-5p, hsa-miR-1343-3p,
hsa-miR-1343-5p, hsa-miR-135a-3p, hsa-miR-135a-5p, hsa-miR-135b-3p, hsa-miR-136-3p, hsa-miR-136-5p, hsa-miR-137-3p, hsa-miR-138-5p, hsa-miR-139-5p, hsa-miR-140-5p, hsa-miR-141-3p, hsa-miR-141-5p, hsa-miR-142-3p, hsa-miR-142-5p, hsa-miR-143-3p, hsa-miR-143-5p, hsa-miR-144-3p, hsa-miR-144-5p, hsa-miR-145-3p, hsa-miR-145-5p, hsa-miR-1468-3p, hsa-miR-146a-3p, hsa-miR-146a-5p, hsa-miR-146b-5p, hsa-miR-1470,
hsa-miR-148a-3p, hsa-miR-148b-3p, hsa-miR-149-3p, hsa-miR-149-5p, hsa-miR-150-5p, hsa-miR-151a-3p, hsa-miR-151a-5p, hsa-miR-152-3p, hsa-miR-153-3p, hsa-miR-153-5p, hsa-miR-154-5p, hsa-miR-155-5p, hsa-miR-15a-5p, hsa-miR-15b-3p, hsa-miR-15b-5p, hsa-miR-16-1-3p, hsa-miR-16-2-3p, hsa-miR-16-5p, hsa-miR-17-3p, hsa-miR-17-5p, hsa-miR-181a-5p, hsa-miR-181b-2-3p, hsa-miR-181b-3p, hsa-miR-181b-5p, hsa-miR-181c-5p,
hsa-miR-181d-5p, hsa-miR-182-3p, hsa-miR-182-5p, hsa-miR-1825, hsa-miR-1827, hsa-miR-183-3p, hsa-miR-183-5p, hsa-miR-184, hsa-miR-185-5p, hsa-miR-186-3p, hsa-miR-186-5p, hsa-miR-187-5p, hsa-miR-18a-3p, hsa-miR-1908-5p, hsa-miR-190a-3p, hsa-miR-191-3p, hsa-miR-191-5p, hsa-miR-1910-3p, hsa-miR-1911-5p, hsa-miR-1912-3p, hsa-miR-1914-5p, hsa-miR-1915-3p, hsa-miR-1915-5p, hsa-miR-192-3p, hsa-miR-192-5p,
hsa-miR-193a-3p, hsa-miR-193b-3p, hsa-miR-194-3p, hsa-miR-194-5p, hsa-miR-195-3p, hsa-miR-195-5p, hsa-miR-196a-5p, hsa-miR-196b-5p, hsa-miR-197-3p, hsa-miR-197-5p, hsa-miR-1976, hsa-miR-198, hsa-miR-199a-5p, hsa-miR-199b-5p, hsa-miR-19a-3p, hsa-miR-19a-5p, hsa-miR-19b-1-5p, hsa-miR-19b-2-5p, hsa-miR-19b-3p, hsa-miR-200b-3p, hsa-miR-200c-3p, hsa-miR-200c-5p, hsa-miR-202-3p, hsa-miR-202-5p, hsa-miR-203a-3p,
hsa-miR-203b-3p, hsa-miR-204-3p, hsa-miR-204-5p, hsa-miR-2052, hsa-miR-2053, hsa-miR-208a-3p, hsa-miR-208b-3p, hsa-miR-20a-3p, hsa-miR-20a-5p, hsa-miR-20b-5p, hsa-miR-21-3p, hsa-miR-21-5p, hsa-miR-211-3p, hsa-miR-211-5p, hsa-miR-2110, hsa-miR-2113, hsa-miR-2114-5p, hsa-miR-2115-3p, hsa-miR-2115-5p, hsa-miR-2117, hsa-miR-212-3p, hsa-miR-212-5p, hsa-miR-214-3p, hsa-miR-214-5p, hsa-miR-215-3p,
hsa-miR-215-5p, hsa-miR-216a-3p, hsa-miR-216a-5p, hsa-miR-216b-5p, hsa-miR-217-5p, hsa-miR-218-2-3p, hsa-miR-218-5p, hsa-miR-219a-2-3p, hsa-miR-219b-3p, hsa-miR-22-3p, hsa-miR-221-3p, hsa-miR-221-5p, hsa-miR-222-3p, hsa-miR-222-5p, hsa-miR-223-5p, hsa-miR-224-3p, hsa-miR-224-5p, hsa-miR-2276-3p, hsa-miR-2277-3p, hsa-miR-23a-3p, hsa-miR-23a-5p, hsa-miR-23b-3p, hsa-miR-23b-5p, hsa-miR-23c, hsa-miR-24-3p,
hsa-miR-2467-3p, hsa-miR-25-3p, hsa-miR-2681-3p, hsa-miR-2681-5p, hsa-miR-2682-3p, hsa-miR-2682-5p, hsa-miR-26a-1-3p, hsa-miR-26a-2-3p, hsa-miR-26a-5p, hsa-miR-26b-5p, hsa-miR-27a-3p, hsa-miR-27b-3p, hsa-miR-27b-5p, hsa-miR-28-3p, hsa-miR-2909, hsa-miR-296-3p, hsa-miR-297, hsa-miR-29a-3p, hsa-miR-29a-5p, hsa-miR-29b-1-5p, hsa-miR-29b-3p, hsa-miR-29c-3p, hsa-miR-300, hsa-miR-301a-3p, hsa-miR-301b-3p,
hsa-miR-302a-3p, hsa-miR-302a-5p, hsa-miR-302b-3p, hsa-miR-302b-5p, hsa-miR-302c-3p, hsa-miR-302c-5p, hsa-miR-302d-3p, hsa-miR-302d-5p, hsa-miR-302e, hsa-miR-302f, hsa-miR-3064-3p, hsa-miR-3074-3p, hsa-miR-3074-5p, hsa-miR-30a-3p, hsa-miR-30a-5p, hsa-miR-30b-5p, hsa-miR-30c-1-3p, hsa-miR-30c-2-3p, hsa-miR-30c-5p, hsa-miR-30d-3p, hsa-miR-30d-5p, hsa-miR-30e-3p, hsa-miR-30e-5p, hsa-miR-31-3p, hsa-miR-31-5p,
hsa-miR-3116, hsa-miR-3118, hsa-miR-3120-3p, hsa-miR-3121-3p, hsa-miR-3123, hsa-miR-3124-3p, hsa-miR-3125, hsa-miR-3126-5p, hsa-miR-3132, hsa-miR-3133, hsa-miR-3135a, hsa-miR-3135b, hsa-miR-3136-5p, hsa-miR-3144-5p, hsa-miR-3145-3p, hsa-miR-3147, hsa-miR-3148, hsa-miR-3150a-3p, hsa-miR-3153, hsa-miR-3154, hsa-miR-3156-5p, hsa-miR-3157-3p, hsa-miR-3157-5p, hsa-miR-3158-3p, hsa-miR-3158-5p,
hsa-miR-3160-3p, hsa-miR-3161, hsa-miR-3162-3p, hsa-miR-3163, hsa-miR-3164, hsa-miR-3166, hsa-miR-3173-3p, hsa-miR-3175, hsa-miR-3176, hsa-miR-3177-5p, hsa-miR-3180, hsa-miR-3180-3p, hsa-miR-3180-5p, hsa-miR-3182, hsa-miR-3185, hsa-miR-3187-3p, hsa-miR-3190-3p, hsa-miR-3190-5p, hsa-miR-3191-5p, hsa-miR-3192-3p, hsa-miR-3192-5p, hsa-miR-3194-3p, hsa-miR-3194-5p, hsa-miR-3196, hsa-miR-3197,
hsa-miR-32-3p, hsa-miR-32-5p, hsa-miR-3201, hsa-miR-320a-3p, hsa-miR-320b, hsa-miR-320c, hsa-miR-320e, hsa-miR-323a-3p, hsa-miR-324-3p, hsa-miR-324-5p, hsa-miR-325, hsa-miR-326, hsa-miR-328-3p, hsa-miR-329-3p, hsa-miR-329-5p, hsa-miR-330-3p, hsa-miR-330-5p, hsa-miR-331-3p, hsa-miR-335-5p, hsa-miR-337-3p, hsa-miR-338-5p, hsa-miR-339-5p, hsa-miR-33a-3p, hsa-miR-33a-5p, hsa-miR-33b-3p,
hsa-miR-33b-5p, hsa-miR-340-3p, hsa-miR-340-5p, hsa-miR-342-3p, hsa-miR-345-3p, hsa-miR-34a-3p, hsa-miR-34a-5p, hsa-miR-34b-3p, hsa-miR-34b-5p, hsa-miR-34c-3p, hsa-miR-34c-5p, hsa-miR-3529-3p, hsa-miR-3606-5p, hsa-miR-361-5p, hsa-miR-3611, hsa-miR-3612, hsa-miR-3613-3p, hsa-miR-3614-3p, hsa-miR-3614-5p, hsa-miR-3616-3p, hsa-miR-3616-5p, hsa-miR-3619-3p, hsa-miR-3619-5p, hsa-miR-362-3p, hsa-miR-3620-3p,
hsa-miR-3622b-5p, hsa-miR-3646, hsa-miR-3649, hsa-miR-3650, hsa-miR-3652, hsa-miR-3654, hsa-miR-365a-3p, hsa-miR-365b-3p, hsa-miR-3660, hsa-miR-3661, hsa-miR-3662, hsa-miR-3663-5p, hsa-miR-3664-5p, hsa-miR-3665, hsa-miR-3666, hsa-miR-3667-3p, hsa-miR-3668, hsa-miR-3671, hsa-miR-3672, hsa-miR-3674, hsa-miR-3677-5p, hsa-miR-3678-3p, hsa-miR-3680-3p, hsa-miR-3681-3p, hsa-miR-3682-3p,
hsa-miR-3684, hsa-miR-3686, hsa-miR-3688-3p, hsa-miR-3688-5p, hsa-miR-3689d, hsa-miR-369-3p, hsa-miR-3690, hsa-miR-3691-3p, hsa-miR-3692-5p, hsa-miR-3713, hsa-miR-3714, hsa-miR-371a-3p, hsa-miR-371a-5p, hsa-miR-371b-3p, hsa-miR-371b-5p, hsa-miR-372-3p, hsa-miR-372-5p, hsa-miR-373-3p, hsa-miR-373-5p, hsa-miR-374a-3p, hsa-miR-374a-5p, hsa-miR-374b-3p, hsa-miR-374b-5p, hsa-miR-374c-5p, hsa-miR-375-3p,
hsa-miR-376a-3p, hsa-miR-376a-5p, hsa-miR-376c-3p, hsa-miR-377-3p, hsa-miR-377-5p, hsa-miR-378a-3p, hsa-miR-378a-5p, hsa-miR-379-3p, hsa-miR-380-3p, hsa-miR-381-3p, hsa-miR-382-3p, hsa-miR-382-5p, hsa-miR-383-3p, hsa-miR-3908, hsa-miR-3910, hsa-miR-3912-3p, hsa-miR-3914, hsa-miR-3916, hsa-miR-3918, hsa-miR-3919, hsa-miR-3921, hsa-miR-3922-3p, hsa-miR-3922-5p, hsa-miR-3924, hsa-miR-3925-3p,
hsa-miR-3926, hsa-miR-3927-3p, hsa-miR-3929, hsa-miR-3934-5p, hsa-miR-3936, hsa-miR-3940-5p, hsa-miR-3941, hsa-miR-3942-3p, hsa-miR-3942-5p, hsa-miR-3943, hsa-miR-3945, hsa-miR-3972, hsa-miR-3973, hsa-miR-409-5p, hsa-miR-410-3p, hsa-miR-411-3p, hsa-miR-412-3p, hsa-miR-421, hsa-miR-423-3p, hsa-miR-423-5p, hsa-miR-424-5p, hsa-miR-425-3p, hsa-miR-425-5p, hsa-miR-4251, hsa-miR-4252,
hsa-miR-4254, hsa-miR-4255, hsa-miR-4256, hsa-miR-4260, hsa-miR-4263, hsa-miR-4265, hsa-miR-4266, hsa-miR-4270, hsa-miR-4272, hsa-miR-4273, hsa-miR-4275, hsa-miR-4276, hsa-miR-4277, hsa-miR-4279, hsa-miR-4282, hsa-miR-4284, hsa-miR-4286, hsa-miR-4289, hsa-miR-429, hsa-miR-4290, hsa-miR-4292, hsa-miR-4293, hsa-miR-4294, hsa-miR-4295, hsa-miR-4296,
hsa-miR-4298, hsa-miR-4302, hsa-miR-4303, hsa-miR-4306, hsa-miR-4307, hsa-miR-4308, hsa-miR-431-5p, hsa-miR-4311, hsa-miR-4312, hsa-miR-4313, hsa-miR-4314, hsa-miR-4318, hsa-miR-4319, hsa-miR-432-3p, hsa-miR-432-5p, hsa-miR-4321, hsa-miR-4322, hsa-miR-4324, hsa-miR-4326, hsa-miR-4328, hsa-miR-433-3p, hsa-miR-4420, hsa-miR-4421, hsa-miR-4422, hsa-miR-4425,
hsa-miR-4428, hsa-miR-4430, hsa-miR-4433b-3p, hsa-miR-4434, hsa-miR-4435, hsa-miR-4436b-3p, hsa-miR-4436b-5p, hsa-miR-4438, hsa-miR-4439, hsa-miR-4441, hsa-miR-4443, hsa-miR-4446-3p, hsa-miR-4447, hsa-miR-4451, hsa-miR-4453, hsa-miR-4455, hsa-miR-4458, hsa-miR-4463, hsa-miR-4464, hsa-miR-4465, hsa-miR-4466, hsa-miR-4469, hsa-miR-4471, hsa-miR-4472, hsa-miR-4474-3p,
hsa-miR-4475, hsa-miR-4477a, hsa-miR-4477b, hsa-miR-4478, hsa-miR-448, hsa-miR-4480, hsa-miR-4482-3p, hsa-miR-4485-5p, hsa-miR-4487, hsa-miR-4488, hsa-miR-4493, hsa-miR-4494, hsa-miR-4495, hsa-miR-4496, hsa-miR-4499, hsa-miR-449b-3p, hsa-miR-449c-3p, hsa-miR-449c-5p, hsa-miR-4500, hsa-miR-4501, hsa-miR-4504, hsa-miR-4507, hsa-miR-4509, hsa-miR-450a-2-3p, hsa-miR-450b-3p,
hsa-miR-450b-5p, hsa-miR-4510, hsa-miR-4513, hsa-miR-4514, hsa-miR-4516, hsa-miR-4519, hsa-miR-452-3p, hsa-miR-4520-3p, hsa-miR-4522, hsa-miR-4524a-3p, hsa-miR-4524a-5p, hsa-miR-4524b-3p, hsa-miR-4524b-5p, hsa-miR-4525, hsa-miR-4526, hsa-miR-4527, hsa-miR-4528, hsa-miR-4529-5p, hsa-miR-4531, hsa-miR-4536-3p, hsa-miR-4537, hsa-miR-4538, hsa-miR-454-3p, hsa-miR-454-5p, hsa-miR-4540,
hsa-miR-455-3p, hsa-miR-455-5p, hsa-miR-4632-5p, hsa-miR-4634, hsa-miR-4635, hsa-miR-4638-3p, hsa-miR-4638-5p, hsa-miR-4639-3p, hsa-miR-4640-3p, hsa-miR-4643, hsa-miR-4644, hsa-miR-4646-5p, hsa-miR-4648, hsa-miR-4649-3p, hsa-miR-4650-3p, hsa-miR-4651, hsa-miR-4653-3p, hsa-miR-4653-5p, hsa-miR-4654, hsa-miR-4659a-3p, hsa-miR-4659b-3p, hsa-miR-466, hsa-miR-4661-5p, hsa-miR-4662a-3p, hsa-miR-4663,
hsa-miR-4665-5p, hsa-miR-4666a-3p, hsa-miR-4666a-5p, hsa-miR-4667-3p, hsa-miR-4667-5p, hsa-miR-4668-3p, hsa-miR-4672, hsa-miR-4676-5p, hsa-miR-4677-5p, hsa-miR-4679, hsa-miR-4680-5p, hsa-miR-4682, hsa-miR-4683, hsa-miR-4684-5p, hsa-miR-4686, hsa-miR-4688, hsa-miR-4690-3p, hsa-miR-4690-5p, hsa-miR-4691-3p, hsa-miR-4692, hsa-miR-4693-3p, hsa-miR-4693-5p, hsa-miR-4694-3p, hsa-miR-4695-3p, hsa-miR-4695-5p,
hsa-miR-4697-5p, hsa-miR-4698, hsa-miR-4699-3p, hsa-miR-4699-5p, hsa-miR-4700-5p, hsa-miR-4701-3p, hsa-miR-4701-5p, hsa-miR-4703-5p, hsa-miR-4704-3p, hsa-miR-4705, hsa-miR-4709-3p, hsa-miR-4714-5p, hsa-miR-4715-3p, hsa-miR-4716-3p, hsa-miR-4716-5p, hsa-miR-4717-5p, hsa-miR-4719, hsa-miR-4720-3p, hsa-miR-4720-5p, hsa-miR-4721, hsa-miR-4722-3p, hsa-miR-4722-5p, hsa-miR-4723-5p, hsa-miR-4724-5p, hsa-miR-4726-3p,
hsa-miR-4727-5p, hsa-miR-4728-3p, hsa-miR-4728-5p, hsa-miR-4729, hsa-miR-4731-5p, hsa-miR-4732-3p, hsa-miR-4732-5p, hsa-miR-4733-3p, hsa-miR-4735-5p, hsa-miR-4736, hsa-miR-4738-3p, hsa-miR-4739, hsa-miR-4740-3p, hsa-miR-4742-3p, hsa-miR-4744, hsa-miR-4746-3p, hsa-miR-4747-3p, hsa-miR-4748, hsa-miR-4752, hsa-miR-4753-3p, hsa-miR-4753-5p, hsa-miR-4755-3p, hsa-miR-4755-5p, hsa-miR-4756-3p, hsa-miR-4756-5p,
hsa-miR-4757-5p, hsa-miR-4760-3p, hsa-miR-4760-5p, hsa-miR-4761-3p, hsa-miR-4761-5p, hsa-miR-4762-3p, hsa-miR-4763-3p, hsa-miR-4765, hsa-miR-4766-3p, hsa-miR-4768-3p, hsa-miR-4768-5p, hsa-miR-4769-3p, hsa-miR-4769-5p, hsa-miR-4772-3p, hsa-miR-4773, hsa-miR-4776-3p, hsa-miR-4776-5p, hsa-miR-4777-3p, hsa-miR-4779, hsa-miR-4780, hsa-miR-4781-3p, hsa-miR-4781-5p, hsa-miR-4785, hsa-miR-4786-3p, hsa-miR-4786-5p,
hsa-miR-4789-3p, hsa-miR-4789-5p, hsa-miR-4791, hsa-miR-4793-3p, hsa-miR-4793-5p, hsa-miR-4794, hsa-miR-4795-3p, hsa-miR-4795-5p, hsa-miR-4796-3p, hsa-miR-4799-3p, hsa-miR-4799-5p, hsa-miR-4802-3p, hsa-miR-4803, hsa-miR-483-3p, hsa-miR-484, hsa-miR-485-3p, hsa-miR-485-5p, hsa-miR-486-3p, hsa-miR-487a-3p, hsa-miR-488-3p, hsa-miR-490-3p, hsa-miR-491-3p, hsa-miR-491-5p, hsa-miR-493-3p, hsa-miR-493-5p,
hsa-miR-494-3p, hsa-miR-495-3p, hsa-miR-495-5p, hsa-miR-497-5p, hsa-miR-498-5p, hsa-miR-5000-5p, hsa-miR-5002-5p, hsa-miR-5003-3p, hsa-miR-5006-3p, hsa-miR-5006-5p, hsa-miR-5007-3p, hsa-miR-5008-5p, hsa-miR-500a-5p, hsa-miR-500b-3p, hsa-miR-501-3p, hsa-miR-501-5p, hsa-miR-5010-3p, hsa-miR-5010-5p, hsa-miR-5011-5p, hsa-miR-502-3p, hsa-miR-502-5p, hsa-miR-503-3p, hsa-miR-503-5p, hsa-miR-504-3p, hsa-miR-504-5p,
hsa-miR-505-3p, hsa-miR-505-5p, hsa-miR-506-3p, hsa-miR-506-5p, hsa-miR-507, hsa-miR-508-5p, hsa-miR-5087, hsa-miR-5088-3p, hsa-miR-5088-5p, hsa-miR-5089-3p, hsa-miR-5089-5p, hsa-miR-5094, hsa-miR-510-3p, hsa-miR-5100, hsa-miR-511-3p, hsa-miR-512-3p, hsa-miR-512-5p, hsa-miR-513b-3p, hsa-miR-513b-5p, hsa-miR-515-3p, hsa-miR-515-5p, hsa-miR-516a-3p, hsa-miR-516b-3p, hsa-miR-517-5p, hsa-miR-517a-3p,
hsa-miR-517b-3p, hsa-miR-517c-3p, hsa-miR-5186, hsa-miR-5187-5p, hsa-miR-518a-3p, hsa-miR-518a-5p, hsa-miR-518b, hsa-miR-518c-3p, hsa-miR-518c-5p, hsa-miR-518d-3p, hsa-miR-518f-3p, hsa-miR-5190, hsa-miR-5193, hsa-miR-5195-3p, hsa-miR-5196-3p, hsa-miR-5197-3p, hsa-miR-519a-3p, hsa-miR-519b-3p, hsa-miR-519c-3p, hsa-miR-519d-3p, hsa-miR-519d-5p, hsa-miR-519e-3p, hsa-miR-519e-5p, hsa-miR-520a-3p, hsa-miR-520a-5p,
hsa-miR-520b-3p, hsa-miR-520c-3p, hsa-miR-520d-3p, hsa-miR-520d-5p, hsa-miR-520e-3p, hsa-miR-520g-3p, hsa-miR-520h, hsa-miR-522-3p, hsa-miR-524-3p, hsa-miR-524-5p, hsa-miR-525-3p, hsa-miR-525-5p, hsa-miR-526b-3p, hsa-miR-527, hsa-miR-532-3p, hsa-miR-539-3p, hsa-miR-539-5p, hsa-miR-541-3p, hsa-miR-542-3p, hsa-miR-542-5p, hsa-miR-544a, hsa-miR-544b, hsa-miR-545-3p, hsa-miR-548a-3p, hsa-miR-548a-5p,
hsa-miR-548aa, hsa-miR-548ab, hsa-miR-548ac, hsa-miR-548ad-5p, hsa-miR-548ae-3p, hsa-miR-548ae-5p, hsa-miR-548ah-3p, hsa-miR-548aj-3p, hsa-miR-548aj-5p, hsa-miR-548ak, hsa-miR-548am-3p, hsa-miR-548am-5p, hsa-miR-548an, hsa-miR-548ap-3p, hsa-miR-548ap-5p, hsa-miR-548aq-3p, hsa-miR-548aq-5p, hsa-miR-548ar-3p, hsa-miR-548ar-5p, hsa-miR-548as-5p, hsa-miR-548at-5p, hsa-miR-548au-3p, hsa-miR-548au-5p, hsa-miR-548av-3p, hsa-miR-548av-5p,
hsa-miR-548aw, hsa-miR-548ay-5p, hsa-miR-548az-3p, hsa-miR-548az-5p, hsa-miR-548b-5p, hsa-miR-548bb-3p, hsa-miR-548bb-5p, hsa-miR-548c-3p, hsa-miR-548c-5p, hsa-miR-548d-3p, hsa-miR-548d-5p, hsa-miR-548e-3p, hsa-miR-548e-5p, hsa-miR-548f-3p, hsa-miR-548f-5p, hsa-miR-548g-3p, hsa-miR-548g-5p, hsa-miR-548h-3p, hsa-miR-548h-5p, hsa-miR-548i, hsa-miR-548j-3p, hsa-miR-548j-5p, hsa-miR-548k, hsa-miR-548l, hsa-miR-548m,
hsa-miR-548n, hsa-miR-548o-3p, hsa-miR-548o-5p, hsa-miR-548p, hsa-miR-548q, hsa-miR-548s, hsa-miR-548t-3p, hsa-miR-548t-5p, hsa-miR-548v, hsa-miR-548w, hsa-miR-548x-3p, hsa-miR-548x-5p, hsa-miR-548y, hsa-miR-548z, hsa-miR-550a-3-5p, hsa-miR-550a-3p, hsa-miR-550a-5p, hsa-miR-550b-3p, hsa-miR-551b-5p, hsa-miR-552-3p, hsa-miR-554, hsa-miR-557, hsa-miR-5571-5p, hsa-miR-5572, hsa-miR-558,
hsa-miR-5582-3p, hsa-miR-5582-5p, hsa-miR-5583-3p, hsa-miR-5584-3p, hsa-miR-5584-5p, hsa-miR-5585-3p, hsa-miR-5586-3p, hsa-miR-5587-5p, hsa-miR-5588-5p, hsa-miR-5589-5p, hsa-miR-559, hsa-miR-5590-3p, hsa-miR-5590-5p, hsa-miR-5591-3p, hsa-miR-561-3p, hsa-miR-562, hsa-miR-567, hsa-miR-5680, hsa-miR-5681a, hsa-miR-5681b, hsa-miR-5683, hsa-miR-5685, hsa-miR-5688, hsa-miR-5689, hsa-miR-5690,
hsa-miR-5691, hsa-miR-5692a, hsa-miR-5692b, hsa-miR-5692c, hsa-miR-5693, hsa-miR-5694, hsa-miR-5695, hsa-miR-5696, hsa-miR-5698, hsa-miR-5699-3p, hsa-miR-570-3p, hsa-miR-5700, hsa-miR-5702, hsa-miR-5703, hsa-miR-573, hsa-miR-574-3p, hsa-miR-574-5p, hsa-miR-575, hsa-miR-576-5p, hsa-miR-577, hsa-miR-578, hsa-miR-579-3p, hsa-miR-582-5p, hsa-miR-583, hsa-miR-584-3p,
hsa-miR-586, hsa-miR-587, hsa-miR-588, hsa-miR-590-5p, hsa-miR-593-3p, hsa-miR-597-3p, hsa-miR-598-3p, hsa-miR-599, hsa-miR-602, hsa-miR-603, hsa-miR-605-3p, hsa-miR-605-5p, hsa-miR-6069, hsa-miR-607, hsa-miR-6071, hsa-miR-6074, hsa-miR-6077, hsa-miR-6079, hsa-miR-608, hsa-miR-6083, hsa-miR-6086, hsa-miR-6089, hsa-miR-609, hsa-miR-610, hsa-miR-6124,
hsa-miR-6125, hsa-miR-6126, hsa-miR-6127, hsa-miR-6129, hsa-miR-6130, hsa-miR-6131, hsa-miR-6132, hsa-miR-6133, hsa-miR-6134, hsa-miR-615-3p, hsa-miR-616-5p, hsa-miR-6165, hsa-miR-617, hsa-miR-618, hsa-miR-619-3p, hsa-miR-619-5p, hsa-miR-620, hsa-miR-623, hsa-miR-624-3p, hsa-miR-625-3p, hsa-miR-625-5p, hsa-miR-626, hsa-miR-627-5p, hsa-miR-628-3p, hsa-miR-631,
hsa-miR-637, hsa-miR-640, hsa-miR-642a-3p, hsa-miR-642b-3p, hsa-miR-644a, hsa-miR-646, hsa-miR-649, hsa-miR-6499-3p, hsa-miR-650, hsa-miR-6500-3p, hsa-miR-6501-3p, hsa-miR-6503-5p, hsa-miR-6504-3p, hsa-miR-6505-3p, hsa-miR-6506-5p, hsa-miR-6507-3p, hsa-miR-6507-5p, hsa-miR-6509-3p, hsa-miR-651-3p, hsa-miR-651-5p, hsa-miR-6510-3p, hsa-miR-6510-5p, hsa-miR-6511a-3p, hsa-miR-6511a-5p, hsa-miR-6511b-3p,
hsa-miR-6511b-5p, hsa-miR-6512-3p, hsa-miR-6513-3p, hsa-miR-6513-5p, hsa-miR-6514-3p, hsa-miR-6515-5p, hsa-miR-6516-5p, hsa-miR-652-3p, hsa-miR-653-3p, hsa-miR-654-3p, hsa-miR-654-5p, hsa-miR-655-3p, hsa-miR-655-5p, hsa-miR-656-5p, hsa-miR-657, hsa-miR-658, hsa-miR-659-5p, hsa-miR-660-3p, hsa-miR-660-5p, hsa-miR-661, hsa-miR-663a, hsa-miR-663b, hsa-miR-664a-3p, hsa-miR-664a-5p, hsa-miR-664b-3p,
hsa-miR-665, hsa-miR-670-3p, hsa-miR-670-5p, hsa-miR-671-5p, hsa-miR-6719-3p, hsa-miR-6720-5p, hsa-miR-6721-5p, hsa-miR-6727-3p, hsa-miR-6728-5p, hsa-miR-6730-3p, hsa-miR-6730-5p, hsa-miR-6731-5p, hsa-miR-6732-3p, hsa-miR-6733-5p, hsa-miR-6734-3p, hsa-miR-6734-5p, hsa-miR-6735-5p, hsa-miR-6736-3p, hsa-miR-6736-5p, hsa-miR-6738-3p, hsa-miR-6739-3p, hsa-miR-6739-5p, hsa-miR-6741-5p, hsa-miR-6742-3p, hsa-miR-6743-5p,
hsa-miR-6744-3p, hsa-miR-6746-5p, hsa-miR-6747-3p, hsa-miR-6747-5p, hsa-miR-6749-3p, hsa-miR-675-5p, hsa-miR-6750-5p, hsa-miR-6751-5p, hsa-miR-6752-3p, hsa-miR-6752-5p, hsa-miR-6754-3p, hsa-miR-6754-5p, hsa-miR-6755-3p, hsa-miR-6755-5p, hsa-miR-6756-5p, hsa-miR-6757-5p, hsa-miR-6758-5p, hsa-miR-6759-3p, hsa-miR-6759-5p, hsa-miR-6760-3p, hsa-miR-6760-5p, hsa-miR-6763-5p, hsa-miR-6764-3p, hsa-miR-6764-5p, hsa-miR-6765-3p,
hsa-miR-6765-5p, hsa-miR-6766-5p, hsa-miR-6768-5p, hsa-miR-6769a-3p, hsa-miR-6769a-5p, hsa-miR-6769b-5p, hsa-miR-6770-5p, hsa-miR-6771-3p, hsa-miR-6771-5p, hsa-miR-6772-5p, hsa-miR-6773-3p, hsa-miR-6775-3p, hsa-miR-6776-5p, hsa-miR-6777-3p, hsa-miR-6777-5p, hsa-miR-6778-3p, hsa-miR-6778-5p, hsa-miR-6780a-5p, hsa-miR-6781-3p, hsa-miR-6781-5p, hsa-miR-6782-3p, hsa-miR-6783-3p, hsa-miR-6783-5p, hsa-miR-6784-3p, hsa-miR-6785-5p,
hsa-miR-6787-3p, hsa-miR-6787-5p, hsa-miR-6788-5p, hsa-miR-6790-3p, hsa-miR-6791-3p, hsa-miR-6791-5p, hsa-miR-6792-5p, hsa-miR-6793-3p, hsa-miR-6793-5p, hsa-miR-6794-3p, hsa-miR-6794-5p, hsa-miR-6795-3p, hsa-miR-6795-5p, hsa-miR-6796-5p, hsa-miR-6797-5p, hsa-miR-6798-3p, hsa-miR-6799-5p, hsa-miR-6802-3p, hsa-miR-6803-5p, hsa-miR-6804-5p, hsa-miR-6805-3p, hsa-miR-6807-3p, hsa-miR-6807-5p, hsa-miR-6808-5p, hsa-miR-6809-3p,
hsa-miR-6810-5p, hsa-miR-6811-3p, hsa-miR-6811-5p, hsa-miR-6815-5p, hsa-miR-6816-5p, hsa-miR-6817-3p, hsa-miR-6817-5p, hsa-miR-6818-3p, hsa-miR-6818-5p, hsa-miR-6819-3p, hsa-miR-6820-3p, hsa-miR-6820-5p, hsa-miR-6821-3p, hsa-miR-6822-3p, hsa-miR-6822-5p, hsa-miR-6824-3p, hsa-miR-6825-5p, hsa-miR-6826-3p, hsa-miR-6827-3p, hsa-miR-6827-5p, hsa-miR-6828-3p, hsa-miR-6828-5p, hsa-miR-6829-3p, hsa-miR-6831-5p, hsa-miR-6832-3p,
hsa-miR-6832-5p, hsa-miR-6833-3p, hsa-miR-6833-5p, hsa-miR-6834-3p, hsa-miR-6834-5p, hsa-miR-6835-3p, hsa-miR-6835-5p, hsa-miR-6836-5p, hsa-miR-6837-3p, hsa-miR-6838-3p, hsa-miR-6838-5p, hsa-miR-6840-3p, hsa-miR-6841-3p, hsa-miR-6842-5p, hsa-miR-6843-3p, hsa-miR-6845-3p, hsa-miR-6846-5p, hsa-miR-6847-3p, hsa-miR-6848-3p, hsa-miR-6848-5p, hsa-miR-6849-3p, hsa-miR-6851-3p, hsa-miR-6851-5p, hsa-miR-6852-5p, hsa-miR-6855-3p,
hsa-miR-6856-3p, hsa-miR-6856-5p, hsa-miR-6857-3p, hsa-miR-6857-5p, hsa-miR-6858-3p, hsa-miR-6859-5p, hsa-miR-6861-5p, hsa-miR-6862-3p, hsa-miR-6864-3p, hsa-miR-6865-5p, hsa-miR-6866-5p, hsa-miR-6867-5p, hsa-miR-6868-3p, hsa-miR-6869-5p, hsa-miR-6870-3p, hsa-miR-6870-5p, hsa-miR-6871-5p, hsa-miR-6872-3p, hsa-miR-6873-3p, hsa-miR-6873-5p, hsa-miR-6875-3p, hsa-miR-6875-5p, hsa-miR-6876-3p, hsa-miR-6877-3p, hsa-miR-6878-3p,
hsa-miR-6878-5p, hsa-miR-6879-3p, hsa-miR-6879-5p, hsa-miR-6880-5p, hsa-miR-6882-3p, hsa-miR-6883-5p, hsa-miR-6884-3p, hsa-miR-6884-5p, hsa-miR-6886-3p, hsa-miR-6887-3p, hsa-miR-6887-5p, hsa-miR-6888-5p, hsa-miR-6889-3p, hsa-miR-6889-5p, hsa-miR-6890-3p, hsa-miR-6891-5p, hsa-miR-6892-5p, hsa-miR-6893-5p, hsa-miR-6895-3p, hsa-miR-6895-5p, hsa-miR-7-1-3p, hsa-miR-7-2-3p, hsa-miR-7-5p, hsa-miR-708-3p, hsa-miR-708-5p,
hsa-miR-7106-3p, hsa-miR-7106-5p, hsa-miR-7107-5p, hsa-miR-7109-5p, hsa-miR-7110-3p, hsa-miR-7110-5p, hsa-miR-7111-5p, hsa-miR-7113-3p, hsa-miR-7114-5p, hsa-miR-7150, hsa-miR-7151-3p, hsa-miR-7152-5p, hsa-miR-7156-5p, hsa-miR-7158-3p, hsa-miR-7159-3p, hsa-miR-7160-5p, hsa-miR-7161-3p, hsa-miR-7162-3p, hsa-miR-7162-5p, hsa-miR-744-5p, hsa-miR-7515, hsa-miR-759, hsa-miR-760, hsa-miR-761, hsa-miR-764,
hsa-miR-765, hsa-miR-766-3p, hsa-miR-766-5p, hsa-miR-767-3p, hsa-miR-767-5p, hsa-miR-769-3p, hsa-miR-769-5p, hsa-miR-7702, hsa-miR-7703, hsa-miR-7843-5p, hsa-miR-7846-3p, hsa-miR-7847-3p, hsa-miR-7849-3p, hsa-miR-7850-5p, hsa-miR-7851-3p, hsa-miR-7853-5p, hsa-miR-7854-3p, hsa-miR-7977, hsa-miR-802, hsa-miR-8054, hsa-miR-8055, hsa-miR-8057, hsa-miR-8059, hsa-miR-8060, hsa-miR-8061,
hsa-miR-8062, hsa-miR-8063, hsa-miR-8064, hsa-miR-8065, hsa-miR-8073, hsa-miR-8075, hsa-miR-8077, hsa-miR-8079, hsa-miR-8080, hsa-miR-8081, hsa-miR-8084, hsa-miR-8085, hsa-miR-8088, hsa-miR-8089, hsa-miR-8485, hsa-miR-873-5p, hsa-miR-874-3p, hsa-miR-874-5p, hsa-miR-877-3p, hsa-miR-877-5p, hsa-miR-885-3p, hsa-miR-885-5p, hsa-miR-888-3p, hsa-miR-888-5p, hsa-miR-889-3p,
hsa-miR-891a-3p, hsa-miR-892a, hsa-miR-892b, hsa-miR-892c-5p, hsa-miR-9-5p, hsa-miR-921, hsa-miR-922, hsa-miR-924, hsa-miR-92a-1-5p, hsa-miR-92a-2-5p, hsa-miR-92a-3p, hsa-miR-92b-3p, hsa-miR-92b-5p, hsa-miR-93-3p, hsa-miR-93-5p, hsa-miR-935, hsa-miR-936, hsa-miR-937-5p, hsa-miR-938, hsa-miR-939-3p, hsa-miR-939-5p, hsa-miR-940, hsa-miR-942-3p, hsa-miR-942-5p, hsa-miR-943,
hsa-miR-944, hsa-miR-95-5p, hsa-miR-9500, hsa-miR-96-3p, hsa-miR-98-3p, hsa-miR-98-5p, hsa-miR-99a-5p, hsa-miR-99b-5p
